# matrine

Organism: Homo sapiens
Source: Harmonizome dataset GeneRIF Biological Term Annotations
Set type: biological term
Association: gene-biological term associations from literature-supported statements describing functions of genes
Measurement: association by literature curation

An alkaloid that has formula C15H24N2O. (Chemical Entities of Biological Interest Ontology, CHEBI_6700)

Genes (10):
AR BAX BCL2 CCND1 IER3IP1 KLK3 NFKB1 TGFB1 TMED5 VASP
